GO term: phosphopyruvate hydratase activity
Species: Candida albicans SC5314
Database: Gene Ontology annotations
Description: Catalysis of the reaction: 2-phospho-D-glycerate = phosphoenolpyruvate + H2O.
Identifier: GO:0004634
Synonyms: 2-phospho-D-glycerate-hydrolase activity
Parent terms: is a hydro-lyase activity
Aspect: molecular function
Evidence codes: IBA biological aspect of ancestor; IDA direct assay; ISS sequence or structural similarity

Genes annotated directly (1):
- ENO1 (phosphopyruvate hydratase): enables, IDA PMID:1400228; ISS PMID:8478328; ISS PMID:8359671; IBA
